# ZNF528 (zinc finger protein 528)

Organism: Homo sapiens
Source: ChEA3, GTEx co-expression library
Content: the 300 genes whose expression follows the factor's most closely across GTEx samples

Co-expressed genes (300):
CROCCP3, ZNF793, ZNF493, ZNF781, POGZ, ZNF549, MAP3K12, ZNF248, ZNF418, CPLANE1, LINC01772, ZSCAN30, SYNE1, LUC7L3, KLHL3, ZNF767P, ZBED8, ZNF605, TSC1, ZSCAN26, C2CD5, RUNX1T1, CAPRIN2, ZNF471, ZNF334,
ZNF251, ZNF177, ZNF337, TNRC6A, HECTD4, ZNF135, PNISR, ZNF585B, RBFOX2, MTCL2, MICAL3, GPRASP1, KIAA1614, ZNF37BP, ARVCF, ZNF780B, DTX3, ZNF83, MATCAP1, TLE2, ZNF638, PRRT2, SPIN3, ZNF521, WSCD2,
SNRNP70, ZNF540, TRMT9B, RBM4B, KMT2A, EPM2AIP1, MORN1, ZNF382, RTL5, MKRN7P, ZNF532, ZNF175, ATN1, SLC25A27, TMEM120B, TRIM52, RBFADN, BICD1, RGS11, STARD4-AS1, DMTF1, ZNF790-AS1, MTERF4, PHC1, ZNF529,
TPCN1, ZNF461, ANKS6, ZNF285, TAS2R4, CERS5, TMC2, GRIN2C, ZNF320, PCDHA2, LAS1L, ZBTB46, ZFP37, ZNF702P, EML5, L3MBTL1, TRANK1, MAPK8IP3, CCDC175, MTCL1, ALS2, ZNF875, PKD1, ZBTB41, ZNF133,
MXD4, ZNF157, RUFY2, BRICD5, SHF, GOLGA8A, ZNF585A, DDX17, ZNF594, MYT1, RPAP2, SRRM3, ZFP2, NISCH, PLCB4, CLK4, GRIK2, MINDY2, GPR173, SLC35F4, ZNF582-DT, STXBP5L, LRRC74BNL, FGF17, ZNF528-AS1,
OSGEP, ZNF785, HNRNPA1L2, MRNIP, CNPY1, VSX1, ICA1L, TRIM67, CACNA1A, MCF2L, FAM218A, TMEM145, MIR124-1HG, PLXNA3, DROSHA, ZIC4, CEP290, XKR7, ETV1, TBCK, ADAM20P1, RIC3, PLCG1, ZNF606, ZIC5,
BARHL2, PRRC2B, PCLO, ACAP3, NINL, RNF112, SKI, KCNK9, ADAM22, GRM4, SUPT7L, UPF3A, ZNF112, CBLN1, TRIM3, LINC00304, ZNF37A, NREP, SPTAN1, SEC31B, NPDC1, NRXN3, PPFIA4, ZIC3, ZNF596,
SALL2, ZFP28, UBAP1L, VPS45, L1CAM, TMEM178A, PRR35, DAB2IP, GRM6, ZNF347, LENG8, CBLN3, SEPTIN7P2, EN2, MMP24, EZH1, ENO2, TAS2R14, PCBP4, ZNF404, PPIP5K1, ZNF30, KCNC1, PCMTD2, NBEA,
SLC26A10P, GABRA6, ANKS3, GFOD3P, STRC, ARMCX4, SRRM4, GRM1, KIAA0087, PHEX-AS1, ADAM11, CNTN6, TUBGCP6, ANKRD6, GPALPP1, TNRC6C, CAMKK2, ZNF439, DISP2, PCDHGC4, GARNL3, ZNF660, ZNF302, LINC02102, RASGEF1C,
AKAIN1, VWC2, NSD3, TSC2, PCNX2, ZRANB2, NEUROD1, GPSM1, BBS1, MDGA1, CADM3, PRMT7, UNCX, GABRD, ZIC2, ZNF732, ZNF551, TRPC1, TRIM9, SH2B1, SNHG28, MAB21L1, ZBTB4, ZP2, ABLIM1,
UNC80, SLC8A2, PAX6, CAMK4, C20orf204, TSPAN9, ERCC3, ZNF286B, PCDHA8, DOP1A, CIRBP, ZNF454, BLTP1, KCND2, SYT14, CLVS2, ARHGEF33, NRIP2, ZDHHC17, SMARCC2, BPTF, SLC2A11, GPR137C, RELN, KCTD6,
ZNF547, SYT2, C20orf203, RBFOX3, BARHL1, RGS17, PHF2, MELTF-AS1, PRCD, SPTBN4, FSTL5, LINC00665, KPNA5, VN1R1, ZNF470, GNB3, NPTX1, TLX3, ZFYVE28, SMCR5, ZSCAN18, NRXN2, POU6F1, SCN2A, ZIC1
